Organism: Homo sapiens
Source: Gene Ontology annotations
Aspect: molecular function
Evidence codes: IDA direct assay

Genes annotated directly (2):
- WDR5 (WD repeat domain 5): enables, IDA PMID:18840606
- ZMYND8 (zinc finger MYND-type containing 8): enables, IDA PMID:27477906

GO term: histone H3K4me1 reader activity
A histone reader that recognizes a histone H3 monomethylated at lysine 4.
Identifier: GO:0140109
Parent terms: is a histone H3 reader activity
